positive regulation of ERK5 cascade
Canis lupus familiaris, Gene Ontology annotations

Any process that activates or increases the frequency, rate or extent of signal transduction mediated by the ERK5 cascade.

Identifier: GO:0070378
Synonyms: positive regulation of BMK cascade; positive regulation of BMK signaling pathway; positive regulation of BMK signalling pathway; positive regulation of BMK1 cascade; positive regulation of ERK5 signaling pathway; positive regulation of MAPK7 cascade
Parent terms: is a positive regulation of MAPK cascade; is a regulation of ERK5 cascade
Regulates: positively regulates ERK5 cascade
Aspect: biological process
Evidence codes: IBA biological aspect of ancestor; IEA electronic annotation

Genes annotated directly (2):
- ALKAL1 (ALK and LTK ligand 1): involved in, IBA; IEA
- ALKAL2 (ALK and LTK ligand 2): involved in, IBA; IEA
